# Down Syndrome GSE5390

Organism: Homo sapiens
Source: Enrichr library Disease Signatures from GEO up 2014
Set type: genes differentially expressed in disease samples or models against controls
Resource: http://www.ncbi.nlm.nih.gov/geo/

Genes (300):
ABCD2, ABHD2, ABLIM1, ADCY2, ADCY7, ADGRE2, AGPAT3, AJAP1, AKAP1, AKAP10, AKR1D1, ALOX5, APAF1, APP, ARAP1, ARHGAP11A, ARID1A, ASXL1, ATAD2, ATF6, ATP11B, ATP7A, ATP7B, B4GALT4, BACH1,
BCAR3, BCL2L1, BCL9, BICD2, BLTP1, BNIP2, BRWD1, C1QL1, C7, C9, CAPZB, CCDC102B, CCL23, CDC27, CDK13, CENPQ, CEP55, CFAP298, CIC, CKAP5, CLCN5, CPB2, CRYBG1, CSK, CSNK1D,
CSTB, CTSB, CUL4B, CYB5R3, CYLD, CYP11B1, CYP1B1, CYP4F11, CYREN, DCTD, DDAH2, DDX21, DEDD, DNAJC28, DPM2, DPYSL3, DSCAM, DYRK1A, EEA1, EMP2, EP300, EP400, EPC1, ERG, ERLIN1,
ERV3-2, FABP7, FAM120A, FARP1, FERMT1, FGD6, FKBP14, FOXM1, FOXN3, FPGS, FUT4, FXYD5, FZD1, GABPB1-IT1, GART, GFPT2, GOLM1, GORASP1, GOSR2, GPR143, GPR18, GRB10, GRB2, GRK3, H2AJ,
HACL2, HAUS4, HDGF, HHLA2, HMGN1, HS3ST3A1, HSD17B1, HTATSF1, HUWE1, IFNGR2, IFT25, IL15, IL18R1, ILF3, ILK, INVS, ITGAX, ITGB8, KAT6A, KCNK13, KCNT2, KIF14, KIF23, KLF11, KLRF1,
KPNB1, LARP1, LDAH, LIN7C, LPIN1, LRP1, LRRC63, LSM12, LSR, LYVE1, M6PR, MACO1, MANBA, MAPK14, MAPK3, MAPK7, MAPT, MBD2, MCCC2, MCFD2, MCM2, MCM3AP, MEF2A, MGAM, MGAT1,
MMP10, MMS19, MN1, MON1B, MPZL1, MTM1, MTMR1, MYEF2, N4BP1, N4BP3, NACA2, NAGA, NCBP3, NCOA1, NFIC, NMT1, NR2F1, NRF1, NUDT3, NUFIP1P1, NUP205, OBSL1, OGDH, ORAI3, OSTM1,
PAICS, PAK4, PALMD, PBK, PBRM1, PCDHGC3, PCSK5, PDPK1, PDZD7, PEA15, PFKL, PGGT1B, PHC2, PKNOX1, PLCG2, PLTP, POLR2J4, POTEKP, PPP1R10, PPP1R16B, PPP1R1A, PPP4C, PRMT2, PRO2964, PRR5,
PRRC2A, PRSS12, PTER, PTGER4, PTGFR, PTPRA, PYGL, QPRT, RAB11FIP4, RAB5C, RAB7A, RBM42, RBMS2, RCAN1, REPS1, RERE, RGS13, RHCE, RNASE2, RNF32, RNPEP, ROR2, RPL41, RPL7A, RPN2,
RPS4X, RPS6KA2, RPS6KA3, RWDD2B, SF3B4, SGSH, SIRT3, SIRT6, SLA, SLC19A1, SLC22A3, SLC23A2, SLC6A16, SLC7A5P2, SLCO2B1, SMARCA1, SMC3, SMG1, SNAI2, SNN, SOAT1, SOCS7, SON, SPATA20, ST6GAL1,
ST8SIA4, STX2, SULT2A1, SUMO3, SYN3, TACC1, TASOR2, TBC1D22A, TBC1D9B, THBD, THRA, TIAM1, TLCD3A, TMEM176A, TMEM39B, TMEM50B, TMLHE, TOR1AIP1, TOR4A, TRAM2, TRIM33, TRIM58, TRIO, TRMT1, TRMT9B,
TSPAN12, TSPAN2, TTC28, TXK, TXN2, U2AF1, UBE2I, URB1, USP10, USP53, VCP, VPS26C, WDR1, WDR26, WEE1, WNT9A, XAF1, XPNPEP1, XRCC4, YIPF6, ZCCHC4, ZFX, ZMYM3, ZMYM5, ZNF675

Study: GSE5390
